# negative regulation of epithelial to mesenchymal transition (GO:0010719)

Organism: Homo sapiens
Source: miEAA, GO Annotations mature

microRNAs (8):
hsa-miR-29b-3p, hsa-miR-573, hsa-miR-379-5p, hsa-miR-130a-3p, hsa-miR-144-3p, hsa-miR-590-5p, hsa-miR-145-5p, hsa-miR-149-5p
